Organism: Homo sapiens
Source: Harmonizome dataset Pathway Commons Protein-Protein Interactions
Set type: interacting protein
Association: protein-protein associations from low-throughput or high-throughput protein-protein interaction data
Measurement: association by data aggregation

Genes (2):
GLI3, NANOG

Gene set: ZIC3
Zic family member 3. This gene encodes a member of the ZIC family of C2H2-type zinc finger proteins. This nuclear protein probably functions as a transcription factor in early stages of left-right body axis formation. Mutations in this gene cause X-linked visceral heterotaxy, which includes congenital heart disease and left-right axis defects in organs. [provided by RefSeq, Jul 2008] (NCBI Entrez Gene Database, 7547)
Link: http://www.ncbi.nlm.nih.gov/gene/7547
